Set: Horsepox virus HSPV074d (ribonucleoside--diphosphate reductase large subunit)
Species: Homo sapiens
Database: Enrichr library Virus-Host PPI P-HIPSTer 2020
Set type: human proteins that interact, or are predicted to interact, with a virus or viral protein
Resource: http://phipster.org/

Genes (25):
SRC, TTN, E2F1, HSPA4, UBC, RAD23B, RB1, ATM, TP53, TAP2, CTNNB1, EP300, TRIB3, GRB2, CDC6, FN1, BAG3, UBD, EZR, ABL1, HSPA8, STAT3, BRCA1, STAT1, APP
